# CD8 TRm (Residence memory) - Liver

Organism: Homo sapiens
Source: Enrichr library HuBMAP ASCTplusB augmented 2022
Set type: marker genes of a cell type
Resource: https://hubmapconsortium.github.io/ccf-asct-reporter/

Genes (103):
- IKZF1 (IKAROS family zinc finger 1)
- NKG7 (natural killer cell granule protein 7)
- SNX20 (sorting nexin 20)
- PRF1 (perforin 1)
- GPR171 (G protein-coupled receptor 171)
- TMEM273 (transmembrane protein 273)
- GIMAP7 (GTPase, IMAP family member 7)
- SP140 (SP140 nuclear body protein)
- GIMAP1 (GTPase, IMAP family member 1)
- CD2 (CD2 molecule)
- BIN2 (bridging integrator 2)
- TMEM71 (transmembrane protein 71)
- CX3CR1 (C-X3-C motif chemokine receptor 1)
- CXCL9 (C-X-C motif chemokine ligand 9)
- CD79B (CD79b molecule)
- SASH3 (SAM and SH3 domain containing 3)
- IL7R (interleukin 7 receptor)
- FCRL6 (Fc receptor like 6)
- SLAMF1 (signaling lymphocytic activation molecule family member 1)
- CD1C (CD1c molecule)
- IL2RB (interleukin 2 receptor subunit beta)
- CST7 (cystatin F)
- UBASH3A (ubiquitin associated and SH3 domain containing A)
- TIGIT (T cell immunoreceptor with Ig and ITIM domains)
- IPCEF1 (interaction protein for cytohesin exchange factors 1)
- CYTIP (cytohesin 1 interacting protein)
- TRAT1 (T cell receptor associated transmembrane adaptor 1)
- CXCR6 (C-X-C motif chemokine receptor 6)
- P2RY10 (P2Y receptor family member 10)
- CD3E (CD3 epsilon subunit of T-cell receptor complex)
- AOAH (acyloxyacyl hydrolase)
- CD69 (CD69 molecule)
- NLRC3 (NLR family CARD domain containing 3)
- CD6 (CD6 molecule)
- LCP2 (lymphocyte cytosolic protein 2)
- CLEC7A (C-type lectin domain containing 7A)
- ITGAE (integrin subunit alpha E)
- TBX21 (T-box transcription factor 21)
- CD8B (CD8 subunit beta)
- SLAMF6 (SLAM family member 6)
- GAB3 (GRB2 associated binding protein 3)
- NCKAP1L (NCK associated protein 1 like)
- GZMK (granzyme K)
- GMFG (glia maturation factor gamma)
- CD28 (CD28 molecule)
- TRBC1 (T cell receptor beta constant 1)
- IL18RAP (interleukin 18 receptor accessory protein)
- GIMAP5 (GTPase, IMAP family member 5)
- PTGDR (prostaglandin D2 receptor)
- NCF1C (neutrophil cytosolic factor 1C (pseudogene))
- CD96 (CD96 molecule)
- ARHGAP9 (Rho GTPase activating protein 9)
- TASL (TLR adaptor interacting with endolysosomal SLC15A4)
- EVI2A (ecotropic viral integration site 2A)
- THEMIS (thymocyte selection associated)
- FASLG (Fas ligand)
- GZMA (granzyme A)
- RCSD1 (RCSD domain containing 1)
- ITM2A (integral membrane protein 2A)
- PYHIN1 (pyrin and HIN domain family member 1)
- GZMB (granzyme B)
- IL10RA (interleukin 10 receptor subunit alpha)
- CD48 (CD48 molecule)
- PTPN7 (protein tyrosine phosphatase non-receptor type 7)
- SCML4 (Scm polycomb group protein like 4)
- PTPN22 (protein tyrosine phosphatase non-receptor type 22)
- CD5 (CD5 molecule)
- KLRB1 (killer cell lectin like receptor B1)
- ARHGAP15 (Rho GTPase activating protein 15)
- LCK (LCK proto-oncogene, Src family tyrosine kinase)
- ZNF683 (zinc finger protein 683)
- CD244 (CD244 molecule)
- RP11-693N9.2
- HLA-DQB1 (major histocompatibility complex, class II, DQ beta 1)
- TRAC (T cell receptor alpha constant)
- GBP5 (guanylate binding protein 5)
- GZMM (granzyme M)
- GPR65 (G protein-coupled receptor 65)
- TNFSF8 (TNF superfamily member 8)
- HLA-DOA (major histocompatibility complex, class II, DO alpha)
- RASAL3 (RAS protein activator like 3)
- TAGAP (T cell activation RhoGTPase activating protein)
- GNLY (granulysin)
- SIRPG (signal regulatory protein gamma)
- ZNF831 (zinc finger protein 831)
- PARVG (parvin gamma)
- CCR5 (C-C motif chemokine receptor 5)
- TRGC2 (T cell receptor gamma constant 2)
- CCL5 (C-C motif chemokine ligand 5)
- TRDC (T cell receptor delta constant)
- TRBC2 (T cell receptor beta constant 2)
- TRAF3IP3 (TRAF3 interacting protein 3)
- SLAMF7 (SLAM family member 7)
- CTSW (cathepsin W)
- MS4A7 (membrane spanning 4-domains A7)
- SH2D1A (SH2 domain containing 1A)
- CD8A (CD8 subunit alpha)
- CCR2 (C-C motif chemokine receptor 2)
- GZMH (granzyme H)
- FYB1 (FYN binding protein 1)
- FCMR (Fc mu receptor)
- CD247 (CD247 molecule)
- GRAP2 (GRB2 related adaptor protein 2)
